Kinase: TSSK1B (testis specific serine kinase 1B)
Species: Homo sapiens
Database: KEA3, ARCHS4.coexp library
Content: genes co-expressed with the kinase across public RNA-seq samples

Co-expressed genes (300):
ACR, ACSBG2, ACTL7A, ACTL7B, ACTL9, ACTRT1, ACTRT2, ADAD1, ADAM6, AGAP13P, AKAP1, AKAP4, AKNAD1, ALLC, ALMS1, ANKRD53, ANTXRL, AP2A1, AXDND1, BMS1P7, BOD1L2, BPIFA3, CABS1, CABYR, CALR3,
CATSPERZ, CBY2, CCDC116, CCDC136, CCDC169-SOHLH2, CCDC180, CCDC185, CCDC187, CCDC188, CCDC196, CCDC197, CCDC63, CCER1, CCIN, CCNY, CCT8L2, CD163L1, CDIPTOSP, CDK11A, CFAP144P1, CFAP99, CIMAP1D, CLK2P1, CLPB, CMTM2,
CPAP, CST13P, CST8, CT62, CTAGE1, CYLC1, CYLC2, DCAF1, DCDC2C, DDI1, DKKL1, DNAAF3, DNAJB3P, DNAJB8, DNAJC4, DRICH1, DUSP15, DUSP21, EIF4BP8, ETDB, ETNK2, EVX1, EVX2, FAM153A, FAM186A,
FAM187B, FAM217A, FAM236A, FAM238B, FBXO24, FNDC8, FSCB, FUNDC2P2, GAPDHS, GARIN1A, GARIN1B, GARIN2, GARIN3, GARIN4, GARIN5B, GARIN6, GGN, GIGYF2, GK2, GOLGA2P6, GOLGA6A, GOLGA6B, GOLGA6C, GOLGA6D, GOLGA6L10,
GOLGA6L17P, GOLGA6L2, GOLGA6L22, GOLGA6L3P, GOLGA6L5P, GOLGA6L6, GOLGA6L7, GOLGA8F, GOLGA8G, GOLGA8O, GOLGA8T, GPX5, GTF2IP12, GTF2IP2, GTF2IP20, GTF2IP8, GTSF1L, H1-7, H1-9P, H2AP, HCN4, HDGFL1, HLA-F, HNRNPLP2, HOMER2P1,
HOMER2P2, HSFY1, HSFY1P1, HSFY2, HSPA1L, IQCF5, IRGC, ISG20L2, IZUMO4, KIF2B, LELP1, LINC01347, LMNTD2, LPIN1, LRRC37A11P, LRRC37A6P, LRRC37A9P, LRRC52, LRRC74A, LRRIQ4, LRTM3, MARCHF10, MEX3B, MROH2B, MROH5,
MROH7, MS4A14, MTRNR2L11, MYH7B, NEFHP1, NOS2P2, NPIPB4, NPIPB6, NPIPB7, NSUN4, NT5C1B, NT5C1B-RDH14, NT5DC4, NUP210P1, NUPR2, OAZ3, ODF1, ODF2, OPLAH, OR11K1P, OR2H1, OR4N2, OR4N4, OR5E1P, OR7E156P,
OXCT2, PCSK4, PFN3, PGK2, PHF7, PLCZ1, POLR1HASP, POM121L9P, POTED, PPP1R2C, PRM1, PRM2, PRM3, PRNT, PROCA1, PRR30, PRSS37, PRSS58, RAB11FIP5, RBMXL2, RGS22, RIMBP3, RNASE11, RNASE12, RNF133,
RNF148, RNF151, RPL31P57, RPSAP65, SAXO1, SH3GL3, SLC25A1P3, SLFNL1, SMCP, SMKR1, SNX33P1, SORBS3, SOX30, SPACA3, SPANXN1, SPANXN5, SPATA12, SPATA18, SPATA19, SPATA3, SPATA31A1, SPATA31A3, SPATA31A5, SPATA31A6, SPATA31C1,
SPATA31C2, SPATA31D1, SPATA31D3, SPATA31D5P, SPATA31E1, SPATA31F1, SPATA31F2P, SPATA32, SPATC1, SPEM1, SPMIP9, SPPL2C, SPZ1, SRRM5, SSMEM1, SSUH2, ST6GALNAC2, STPG3, SUN5, TAS2R1, TBC1D26, TBC1D28, TBC1D3, TBC1D3B, TBC1D3F,
TBC1D3G, TBC1D3I, TBC1D3P1, TBC1D3P2, TCP11, TEKT5, TEX38, TMCO5A, TMCO5B, TMEM191A, TMEM191B, TMEM191C, TMEM202, TMEM31, TMPRSS4, TNP1, TNP2, TP53TG3, TP53TG3HP, TPD52L3, TPPP2, TPTE, TPTE2, TRIM42, TRPC5OS,
TSKS, TSPAN16, TSSK2, TSSK3, TSSK6, TTLL6, TTLL8, TUBA3C, TUBA3D, TUBA3E, TXNDC2, UBE2DNL, UBE2U, UBL4B, UBQLN3, UBQLNL, USP6, VCX3B, VN1R32P, VWA3B, ZCCHC13, ZDHHC19, ZMYND15, ZNRF4, ZP3RP
